Organism: Mus musculus
Source: miEAA, GO Annotations indirect mature

microRNAs (19):
- mmu-miR-30e-5p
- mmu-miR-7b-5p
- mmu-miR-3093-3p
- mmu-miR-384-5p
- mmu-miR-495-3p
- mmu-miR-30c-5p
- mmu-miR-669i
- mmu-miR-1192
- mmu-miR-30d-5p
- mmu-miR-706
- mmu-miR-466h-3p
- mmu-miR-292a-5p
- mmu-miR-124-3p
- mmu-miR-448-3p
- mmu-miR-30b-5p
- mmu-miR-669f-3p
- mmu-miR-290a-5p
- mmu-miR-30a-5p
- mmu-miR-669j

microRNA set: kinase regulator activity (GO:0019207)
